M14.13 Oxidative phosphorylation
Homo sapiens, BloodGen3 blood transcription modules

Module aggregate: A2
Method: co-expression across 16 blood transcriptome conditions

Genes (26):
CANX CLEC16A CLTA CNOT7 COQ5 CRLS1 DDX42 DSTYK EFCAB14 FBXW7 HSD17B4 LOC440280 MED20 MGC72104 MRGBP MRPS31 PBX3 PIGC PLRG1 PPIG RALA RNF115 RNF5P1 USP39 ZMAT3
ZNF277
